# FULVESTRANT

Organism: Homo sapiens
Source: Probes & Drugs

Targets (12):
- GPER1 (G protein-coupled estrogen receptor 1): agonist; biochemical pActivity 7.0
- ESR1 (estrogen receptor 1): degrader, antagonist; biochemical pActivity 8.98; cellular pActivity 9.0; drug target
- NR1I2 (nuclear receptor subfamily 1 group I member 2): biochemical pActivity 5.0; cellular pActivity 5.71
- ESR2 (estrogen receptor 2): antagonist; biochemical pActivity 8.86; cellular pActivity 8.74
- PPARG (peroxisome proliferator activated receptor gamma): biochemical pActivity 4.85
- NR3C1 (nuclear receptor subfamily 3 group C member 1): biochemical pActivity 5.96
- NR1H4 (nuclear receptor subfamily 1 group H member 4): biochemical pActivity 6.1
- PGR (progesterone receptor): biochemical pActivity 5.44; cellular pActivity 9.68
- ESRRA (estrogen related receptor alpha): cellular pActivity 8.7
- EPHX2 (epoxide hydrolase 2): biochemical pActivity 7.9
- SIRT5 (sirtuin 5): biochemical pActivity 5.58
- BLA: biochemical pActivity 4.25
